Organism: Mus musculus
Source: Alliance of Genome Resources curated wild-type expression (part 3 of 6)
Aspect: anatomical structure

Genes expressed here, continued:
- Glb1l2: (TS23, RNA in situ) PMID:21267068
- Glcci1: (TS23, RNA in situ) PMID:21267068; (TS24, RNA in situ) PMID:28744915
- Gle1: (TS21, RNA in situ) PMID:16033648
- Glrb: (TS22, RNA in situ) PMID:14681479
- Gls: (TS22, RNA in situ) PMID:14681479
- Glul (glutamate-ammonia ligase): (TS22, RNA in situ) PMID:14681479
- Gm15850: (TS23, RNA in situ) PMID:21267068
- Gm16434: (TS23, RNA in situ) PMID:21267068
- Gm20186: (TS22, RNA in situ) PMID:14681479
- Gm3099: (TS23, RNA in situ) PMID:21267068
- Gm5648: (TS23, RNA in situ) PMID:21267068
- Gm6676: (TS23, RNA in situ) PMID:21267068
- Gm9387: (TS23, RNA in situ) PMID:21267068
- Gmnc: (TS23, RNA in situ) PMID:26882546
- Gmppb: (TS22, RNA in situ) PMID:14681479
- Gmpr (guanosine monophosphate reductase): (TS22, RNA in situ) PMID:14681479
- Gmps: (TS22, RNA in situ) PMID:14681479
- Gnai2: (TS22, RNA in situ) PMID:14681479
- Gnal: (TS22, RNA in situ) PMID:15456728; (TS23, RNA in situ) PMID:15456728; 1 more
- Gnao1: (TS28, RNA in situ) PMID:19519663; (TS22, RNA in situ) PMID:14681479; 1 more
- Gng3: (TS23, RNA in situ) PMID:21267068
- Gnmt (glycine N-methyltransferase): (TS22, RNA in situ) PMID:14681479
- Gnpat (glyceronephosphate O-acyltransferase): (TS22, RNA in situ) PMID:14681479
- Gnpnat1: (TS22, RNA in situ) PMID:14681479
- Gnrh1: (TS22, RNA in situ) PMID:2682637; (TS20, immunohistochemistry) PMID:12193542; 11 more
- Golga4: (TS22, RNA in situ) PMID:14681479
- Got1: (TS23, RNA in situ) PMID:21267068; (TS22, RNA in situ) PMID:14681479
- Got2: (TS22, RNA in situ) PMID:14681479
- Gpam: (TS22, RNA in situ) PMID:14681479
- Gpank1: (TS21, RNA in situ) PMID:16033648; (TS27, RNA in situ) PMID:16033648
- Gpatch1: (TS21, RNA in situ) PMID:16033648; (TS27, RNA in situ) PMID:16033648
- Gpatch4 (G patch domain containing 4): (TS27, RNA in situ) PMID:16033648; (TS21, RNA in situ) PMID:16033648
- Gpc1: (TS23, RNA in situ) PMID:21267068
- Gpc2: (TS23, RNA in situ) PMID:21267068
- Gpd2: (TS22, RNA in situ) PMID:14681479
- Gpi1: (TS22, RNA in situ) PMID:17626619; (TS22, RNA in situ) PMID:14681479
- Gpm6a: (TS23, RNA in situ) PMID:21267068
- Gpr101: (TS22, RNA in situ) PMID:14681479
- Gprc5a: (TS23, RNA in situ) PMID:21267068
- Gpt: (TS22, RNA in situ) PMID:14681479
- Gpt2: (TS23, RNA in situ) PMID:21267068; (TS22, RNA in situ) PMID:14681479
- Gpx1: (TS22, RNA in situ) PMID:14681479
- Gpx2: (TS22, RNA in situ) PMID:14681479; (TS23, RNA in situ) PMID:21267068
- Gpx3: (TS24, immunohistochemistry) PMID:21948268; (TS25, immunohistochemistry) PMID:21948268; 10 more
- Gpx4: (TS20, RNA in situ) PMID:16458079; (TS23, RNA in situ) PMID:16458079
- Gpx6: (TS22, RNA in situ) PMID:14681479
- Gpx7: (TS23, RNA in situ) PMID:21267068
- Gramd1c (GRAM domain containing 1C): (TS23, RNA in situ) PMID:21267068
- Grb7: (TS23, RNA in situ) PMID:21267068
- Grhl1 (grainyhead like transcription factor 1): (TS23, RNA in situ) PMID:16831572; (TS23, RNA in situ) PMID:21267068; 2 more
- Grhl2: (TS20, RNA in situ) PMID:16831572; (TS17, RNA in situ) PMID:16831572; 4 more
- Grhl3 (grainyhead like transcription factor 3): (TS23, RNA in situ) PMID:21267068
- Gripap1: (TS23, RNA in situ) PMID:21267068
- Grp: (TS23, RNA in situ) PMID:21267068; (TS22, RNA in situ) PMID:14681479
- Grsf1: (TS21, RNA in situ) PMID:16033648; (TS27, RNA in situ) PMID:16033648
- Grtp1: (TS23, RNA in situ) PMID:21267068
- Gsk3b: (TS23, RNA in situ) PMID:21267068
- Gss: (TS22, RNA in situ) PMID:14681479
- Gsta3: (TS22, RNA in situ) PMID:14681479
- Gsta4: (TS23, RNA in situ) PMID:21267068; (TS22, RNA in situ) PMID:14681479
- Gstm1: (TS23, RNA in situ) PMID:21267068; (TS22, RNA in situ) PMID:14681479
- Gstm2: (TS22, RNA in situ) PMID:14681479
- Gstm4: (TS22, RNA in situ) PMID:14681479; (TS23, RNA in situ) PMID:21267068
- Gstm5: (TS22, RNA in situ) PMID:14681479; (TS23, RNA in situ) PMID:21267068
- Gstm7: (TS22, RNA in situ) PMID:14681479; (TS23, RNA in situ) PMID:21267068
- Gsto1: (TS22, RNA in situ) PMID:14681479
- Gstt3: (TS23, RNA in situ) PMID:21267068
- Gstz1: (TS22, RNA in situ) PMID:14681479
- Gsx1: (TS22, RNA in situ) PMID:14681479
- Gtf2a1 (general transcription factor II A, 1): (TS23, RNA in situ) PMID:21267068
- Gtf2e1: (TS22, RNA in situ) PMID:14681479
- Gtf2h5: (TS23, RNA in situ) PMID:21267068
- Gtf2ird1: (TS23, knock-in reporter) PMID:17239664; (TS28, knock-in reporter) PMID:17239664; 1 more
- Gtf3c2: (TS23, RNA in situ) PMID:21267068; (TS22, RNA in situ) PMID:14681479
- Gucy1b1: (TS22, RNA in situ) PMID:14681479; (TS23, RNA in situ) PMID:21267068
- Gucy1b2: (TS28, RNA in situ) PMID:27243442
- Gucy2d: (TS28, RNA in situ) PMID:27243442
- Guk1: (TS22, RNA in situ) PMID:14681479
- Gusb: (TS22, RNA in situ) PMID:14681479
- Gys1: (TS22, RNA in situ) PMID:14681479
- H2ax: (TS28, RNA in situ) PMID:15226823
- H2bc21: (TS23, RNA in situ) PMID:21267068
- H2bc4: (TS22, RNA in situ) PMID:14681479
- Hadh: (TS22, RNA in situ) PMID:14681479
- Hadha: (TS22, RNA in situ) PMID:14681479
- Hagh: (TS22, RNA in situ) PMID:14681479
- Hap1: (TS23, RNA in situ) PMID:21267068; (TS22, RNA in situ) PMID:14681479
- Hars1: (TS22, RNA in situ) PMID:14681479
- Haus6: (TS22, RNA in situ) PMID:14681479
- Hcfc1r1: (TS23, RNA in situ) PMID:21267068
- Hdac1: (TS28, immunohistochemistry) PMID:16288735; (TS21, immunohistochemistry) PMID:18651664
- Hdac2: (TS25, immunohistochemistry) PMID:16288735; (TS28, immunohistochemistry) PMID:16288735
- Hdgf: (TS23, RNA in situ) PMID:21267068
- Hecw1: (TS22, RNA in situ) PMID:14681479
- Herc1: (TS23, RNA in situ) PMID:21267068
- Herpud1 (homocysteine-inducible, endoplasmic reticulum stress-inducible, ubiquitin-like domain member 1): (TS23, RNA in situ) PMID:21267068
- Hes1: (TS17, RNA in situ) PMID:17880938; (TS19, immunohistochemistry) PMID:17880938; 8 more
- Hes3: (TS22, RNA in situ) PMID:14681479; (TS20, RNA in situ) PMID:9152013
- Hes5: (TS19, RNA in situ) PMID:17880938; (TS19, RNA in situ) PMID:24512687; 8 more
- Hes6: (TS25, RNA in situ) PMID:10851137; (TS22, RNA in situ) PMID:10906477; 6 more
- Hey1: (TS25, RNA in situ) PMID:10415358; (TS22, RNA in situ) PMID:32857879; 5 more
- Hey2: (TS25, RNA in situ) PMID:10415358
- Hgd: (TS22, RNA in situ) PMID:14681479
- Hgs: (TS23, RNA in situ) PMID:21267068
- Hhip: (TS23, RNA in situ) PMID:21267068
- Hif1a: (TS21, RNA in situ) PMID:9545558
- Hip1r: (TS21, RNA in situ) PMID:24712472; (TS25, RNA in situ) PMID:24712472; 3 more
- Hipk2: (TS22, RNA in situ) PMID:24427155; (TS22, RNA in situ) PMID:14681479
- Hk1: (TS22, RNA in situ) PMID:14681479; (TS22, RNA in situ) PMID:17626619
- Hk2: (TS22, RNA in situ) PMID:17626619; (TS22, RNA in situ) PMID:14681479
- Hk3: (TS22, RNA in situ) PMID:17626619
- Hlf: (TS22, RNA in situ) PMID:14681479
- Hmbs: (TS22, RNA in situ) PMID:14681479
- Hmcn1: (TS28, RT-PCR) PMID:23090063
- Hmga1: (TS23, RNA in situ) PMID:21267068; (TS20, RNA in situ) PMID:8957086
- Hmga1b: (TS23, RNA in situ) PMID:21267068
- Hmgcs1 (3-hydroxy-3-methylglutaryl-Coenzyme A synthase 1): (TS22, RNA in situ) PMID:14681479
- Hmgn1: (TS22, RNA in situ) PMID:12466854; (TS22, RNA in situ) PMID:14681479
- Hmgn3: (TS23, RNA in situ) PMID:21267068
- Hmox2: (TS23, RNA in situ) PMID:21267068; (TS22, RNA in situ) PMID:14681479
- Hmx2 (H6 homeobox 2): (TS20, RNA in situ) PMID:11091080
- Hmx3: (TS20, RNA in situ) PMID:11091080
- Hnrnpa1: (TS27, RNA in situ) PMID:16033648; (TS21, RNA in situ) PMID:16033648
- Hnrnpa3: (TS27, RNA in situ) PMID:16033648; (TS21, RNA in situ) PMID:16033648
- Hnrnpab: (TS21, RNA in situ) PMID:16033648; (TS27, RNA in situ) PMID:16033648
- Hnrnpc (heterogeneous nuclear ribonucleoprotein C): (TS27, RNA in situ) PMID:16033648; (TS21, RNA in situ) PMID:16033648
- Hnrnpd: (TS21, RNA in situ) PMID:16033648
- Hnrnpdl: (TS21, RNA in situ) PMID:16033648; (TS27, RNA in situ) PMID:16033648; 1 more
- Hnrnpf: (TS21, RNA in situ) PMID:16033648
- Hnrnph1: (TS27, RNA in situ) PMID:16033648
- Hnrnph2: (TS21, RNA in situ) PMID:16033648
- Hnrnpk: (TS27, RNA in situ) PMID:16033648; (TS21, RNA in situ) PMID:16033648
- Hnrnpl: (TS21, RNA in situ) PMID:16033648
- Hnrnpll: (TS21, RNA in situ) PMID:16033648; (TS27, RNA in situ) PMID:16033648
- Hnrnpm: (TS21, RNA in situ) PMID:16033648
- Hnrnpr: (TS27, RNA in situ) PMID:16033648; (TS21, RNA in situ) PMID:16033648
- Hnrnpul2: (TS23, RNA in situ) PMID:21267068
- Homer1: (TS27, immunohistochemistry) PMID:32070057; (TS22, RNA in situ) PMID:14681479; 2 more
- Homer2: (TS22, immunohistochemistry) PMID:32070057; (TS23, RNA in situ) PMID:21267068; 3 more
- Homer3: (TS22, immunohistochemistry) PMID:32070057; (TS27, immunohistochemistry) PMID:32070057; 1 more
- Hook2: (TS23, RNA in situ) PMID:21267068
- Hopx: (TS28, RNA in situ) PMID:27243442
- Hoxa2: (TS22, RNA in situ) PMID:14681479
- Hpgd: (TS22, RNA in situ) PMID:14681479; (TS23, RNA in situ) PMID:21267068
- Hpgds (hematopoietic prostaglandin D synthase): (TS22, RNA in situ) PMID:14681479
- Hpn: (TS23, RNA in situ) PMID:21267068
- Hprt1: (TS22, RNA in situ) PMID:14681479
- Hras: (TS23, RNA in situ) PMID:21267068
- Hrk: (TS26, RNA in situ) PMID:9555074
- Hs3st3a1: (TS22, RNA in situ) PMID:14681479
- Hs6st1: (TS23, RNA in situ) PMID:21267068; (TS22, RNA in situ) PMID:14681479; 1 more
- Hs6st3: (TS22, RNA in situ) PMID:15499561
- Hsd11b1: (TS22, RNA in situ) PMID:14681479
- Hsd17b11: (TS23, RNA in situ) PMID:21267068
- Hsd17b12: (TS22, RNA in situ) PMID:14681479
- Hsp90aa1 (heat shock protein 90, alpha (cytosolic), class A member 1): (TS23, RNA in situ) PMID:21267068; (TS21, immunohistochemistry) PMID:12136260; 1 more
- Hspa4l (heat shock protein 4 like): (TS23, RNA in situ) PMID:21267068
- Hspb1 (heat shock protein family B (small) member 1): (TS28, immunohistochemistry) PMID:32379417
- Hspb8: (TS22, RNA in situ) PMID:14681479
- Hspg2: (TS23, immunohistochemistry) PMID:18570250; (TS27, immunohistochemistry) PMID:18570250
- Htra1: (TS20, immunohistochemistry) PMID:15557215; (TS22, immunohistochemistry) PMID:15557215; 1 more
- Htt: (TS28, RNA in situ) PMID:8528205
- Hunk: (TS22, RNA in situ) PMID:12466854
- Hycc1: (TS23, RNA in situ) PMID:21267068
- Hyls1: (TS20, RNA in situ) PMID:15843405
- Iars1: (TS22, RNA in situ) PMID:14681479
- Iars2: (TS22, RNA in situ) PMID:14681479
- Icmt (isoprenylcysteine carboxyl methyltransferase): (TS22, RNA in situ) PMID:14681479
- Id1: (TS22, RNA in situ) PMID:8989524; (TS20, RNA in situ) PMID:7637581
- Id2: (TS20, RNA in situ) PMID:7637581; (TS22, RNA in situ) PMID:8989524
- Id3: (TS25, RNA in situ) PMID:7547505; (TS21, RNA in situ) PMID:7655079; 3 more
- Id4 (inhibitor of DNA binding 4): (TS22, RNA in situ) PMID:8989524
- Ide (insulin degrading enzyme): (TS22, RNA in situ) PMID:14681479; (TS23, RNA in situ) PMID:21267068
- Idh1: (TS22, RNA in situ) PMID:14681479
- Idh2: (TS22, RNA in situ) PMID:17626619; (TS22, RNA in situ) PMID:14681479
- Idh3a: (TS22, RNA in situ) PMID:14681479; (TS22, RNA in situ) PMID:17626619
- Idh3b: (TS22, RNA in situ) PMID:14681479; (TS22, RNA in situ) PMID:17626619
- Idh3g: (TS22, RNA in situ) PMID:14681479; (TS22, RNA in situ) PMID:17626619
- Idi1: (TS23, RNA in situ) PMID:21267068; (TS22, RNA in situ) PMID:14681479
- Ier3ip1: (TS23, RNA in situ) PMID:21267068
- Ier5l: (TS23, RNA in situ) PMID:21267068
- Ifi44l: (TS23, RNA in situ) PMID:21267068
- Ifitm1 (interferon induced transmembrane protein 1): (TS22, knock-in reporter) PMID:23115618; (TS21, knock-in reporter) PMID:23115618; 1 more
- Ifnar1: (TS22, RNA in situ) PMID:12466854
- Ifnar2: (TS22, RNA in situ) PMID:12466854
- Ifngr2: (TS22, RNA in situ) PMID:14681479; (TS22, RNA in situ) PMID:12466854
- Ifnlr1: (TS23, RNA in situ) PMID:21267068
- Ifrd1: (TS20, RNA in situ) PMID:9722946
- Ift122: (TS23, RNA in situ) PMID:21267068
- Ift172: (TS23, RNA in situ) PMID:21267068
- Ift38: (TS23, RNA in situ) PMID:21267068
- Ift54: (TS23, RNA in situ) PMID:21267068
- Ift74: (TS23, RNA in situ) PMID:21267068
- Igf2: (TS22, RNA in situ) PMID:14681479
- Igf2bp1: (TS27, RNA in situ) PMID:16033648; (TS21, RNA in situ) PMID:16033648
- Igf2bp3: (TS21, RNA in situ) PMID:16033648; (TS27, RNA in situ) PMID:16033648
- Iglon5 (IgLON family member 5): (TS27, RNA in situ) PMID:34599206
- Igsf21: (TS23, RNA in situ) PMID:21267068
- Igsf8: (TS28, RNA in situ) PMID:15226823; (TS23, RNA in situ) PMID:12595239; 1 more
- Igsf9: (TS17, RNA in situ) PMID:11991715; (TS23, RNA in situ) PMID:21267068
- Ikzf2: (TS25, RNA in situ) PMID:9560339
- Il10rb (interleukin 10 receptor, beta): (TS22, RNA in situ) PMID:12466854; (TS22, RNA in situ) PMID:14681479
- Il12rb2: (TS23, RNA in situ) PMID:21267068
- Il15 (interleukin 15): (TS20, immunohistochemistry) PMID:20021484; (TS26, immunohistochemistry) PMID:20021484; 5 more
- Il15ra: (TS26, immunohistochemistry) PMID:20021484; (TS26, RT-PCR) PMID:20021484; 5 more
- Il17rd: (TS23, RNA in situ) PMID:21267068; (TS20, RNA in situ) PMID:11960706
- Il33: (TS23, RNA in situ) PMID:21267068
- Ildr1: (TS23, RNA in situ) PMID:21267068
- Ilf3: (TS27, RNA in situ) PMID:16033648; (TS21, RNA in situ) PMID:16033648
- Impa1: (TS22, RNA in situ) PMID:14681479
- Impa2: (TS22, RNA in situ) PMID:14681479
- Impdh2: (TS22, RNA in situ) PMID:14681479
- Ina: (TS23, RNA in situ) PMID:21267068
- Inava: (TS23, RNA in situ) PMID:21267068
- Inka2: (TS22, RNA in situ) PMID:26292052
- Inpp1: (TS22, RNA in situ) PMID:14681479
- Inpp5a: (TS22, RNA in situ) PMID:14681479
- Insm1: (TS22, RNA in situ) PMID:14681479; (TS22, RNA in situ) PMID:18205207; 1 more
- Ints15: (TS23, RNA in situ) PMID:21267068
- Ip6k1: (TS22, RNA in situ) PMID:14681479
- Ip6k2: (TS22, RNA in situ) PMID:14681479
- Ipo13 (importin 13): (TS23, RNA in situ) PMID:21267068
- Iqcg: (TS23, RNA in situ) PMID:21267068
- Irf6: (TS23, RNA in situ) PMID:21267068
- Irf9: (TS28, RNA in situ) PMID:15226823
- Irx1: (TS22, RNA in situ) PMID:14681479
- Irx2: (TS22, RNA in situ) PMID:14681479
- Isl1: (TS28, RNA in situ) PMID:27243442; (TS20, RNA in situ) PMID:27243442; 4 more
- Itch: (TS23, RNA in situ) PMID:21267068
- Itga3: (TS22, RNA in situ) PMID:14681479
- Itga6: (TS20, RNA in situ) PMID:8573717
- Itpa: (TS22, RNA in situ) PMID:14681479
- Itpr1 (inositol 1,4,5-trisphosphate receptor 1): (TS22, RNA in situ) PMID:9986730
- Itsn1: (TS22, RNA in situ) PMID:14681479
- Ivns1abp: (TS23, RNA in situ) PMID:21267068
- Jade3: (TS22, RNA in situ) PMID:14681479
- Jag1: (TS20, RNA in situ) PMID:11934853; (TS20, RNA in situ) PMID:21302255; 1 more
- Jag2: (TS20, RNA in situ) PMID:21302255; (TS20, RNA in situ) PMID:11934853; 2 more
- Jarid2: (TS22, RNA in situ) PMID:14681479
- Jun: (TS23, RNA in situ) PMID:21267068
- Jup: (TS23, RNA in situ) PMID:21267068
- Kbtbd11: (TS23, RNA in situ) PMID:21267068
- Kcna1: (TS22, RNA in situ) PMID:9671659
- Kcna5 (potassium voltage-gated channel, shaker-related subfamily, member 5): (TS23, RNA in situ) PMID:21267068
- Kcnab2: (TS23, RNA in situ) PMID:21267068
- Kcnb2: (TS22, RNA in situ) PMID:20015959
- Kcnc4: (TS23, RNA in situ) PMID:21267068
- Kcnd2 (potassium voltage-gated channel, Shal-related family, member 2): (TS23, RNA in situ) PMID:21267068
- Kcne2: (TS22, RNA in situ) PMID:14681479
- Kcnip2: (TS22, RNA in situ) PMID:14681479
- Kcnj15: (TS25, RNA in situ) PMID:10906485; (TS22, RNA in situ) PMID:14681479
- Kcnj2: (TS23, RNA in situ) PMID:21267068
- Kcnk1: (TS23, RNA in situ) PMID:21267068
- Kcnk2: (TS23, RNA in situ) PMID:21267068
- Kcnn4: (TS22, RNA in situ) PMID:14681479
- Kcns2: (TS23, RNA in situ) PMID:21267068
- Kctd16: (TS23, RNA in situ) PMID:21267068
- Kdf1 (keratinocyte differentiation factor 1): (TS23, RNA in situ) PMID:21267068
- Kdm1b: (TS22, RNA in situ) PMID:14681479
- Kdm4b: (TS23, RNA in situ) PMID:21267068
- Kdm5b: (TS23, RNA in situ) PMID:14516692; (TS21, RNA in situ) PMID:14516692; 1 more
- Kdm6b: (TS24, RNA in situ) PMID:23103168
- Khdrbs1: (TS21, RNA in situ) PMID:16033648; (TS27, RNA in situ) PMID:16033648
- Khdrbs2: (TS21, RNA in situ) PMID:16033648; (TS27, RNA in situ) PMID:16033648
- Khdrbs3: (TS27, RNA in situ) PMID:16033648; (TS21, RNA in situ) PMID:16033648
- Kidins220: (TS23, RNA in situ) PMID:21267068
- Kif11: (TS22, RNA in situ) PMID:14681479
- Kif15: (TS22, RNA in situ) PMID:14681479
- Kif19b: (TS23, RNA in situ) PMID:21267068
- Kif1a (kinesin family member 1A): (TS23, RNA in situ) PMID:21267068
- Kif23: (TS23, RNA in situ) PMID:21267068
- Kif26a: (TS28, RNA in situ) PMID:41360914; (TS27, RNA in situ) PMID:41360914; 1 more
- Kif2c: (TS23, RNA in situ) PMID:21267068
- Kif3b (kinesin family member 3B): (TS23, RNA in situ) PMID:21267068
- Kif3c: (TS23, RNA in situ) PMID:21267068
- Kif4: (TS22, RNA in situ) PMID:14681479
- Kif5a (kinesin family member 5A): (TS23, RNA in situ) PMID:21267068; (TS22, RNA in situ) PMID:14681479
- Kif5b: (TS22, RNA in situ) PMID:14681479; (TS23, RNA in situ) PMID:21267068
- Kif5c: (TS23, RNA in situ) PMID:21267068
- Kifap3: (TS23, RNA in situ) PMID:21267068
- Kifc1 (kinesin family member C1): (TS22, RNA in situ) PMID:14681479
- Kifc2: (TS22, RNA in situ) PMID:14681479
- Kifc5b: (TS22, RNA in situ) PMID:14681479
- Kirrel1: (TS19, RNA in situ) PMID:22205279
- Kirrel2: (TS23, RNA in situ) PMID:21267068
- Kirrel3: (TS25, immunohistochemistry) PMID:18022324; (TS25, RNA in situ) PMID:18022324; 1 more
- Kit: (TS22, RNA in situ) PMID:14681479
- Kitl: (TS27, RNA in situ) PMID:8221886; (TS22, RNA in situ) PMID:12629181; 3 more
- Kiz: (TS23, RNA in situ) PMID:21267068
- Klc1: (TS23, RNA in situ) PMID:21267068
- Klf15: (TS22, RNA in situ) PMID:15953540; (TS26, RNA in situ) PMID:15953540; 1 more
- Klf2: (TS22, RNA in situ) PMID:14681479
- Klf5: (TS23, RNA in situ) PMID:21267068
- Klf7 (Kruppel-like transcription factor 7 (ubiquitous)): (TS23, RNA in situ) PMID:21267068
- Klhdc2 (kelch domain containing 2): (TS23, RNA in situ) PMID:21267068
- Klhl14: (TS23, RNA in situ) PMID:21267068
- Klhl24: (TS23, RNA in situ) PMID:21267068
- Klhl28: (TS23, RNA in situ) PMID:21267068
- Klhl42: (TS23, RNA in situ) PMID:21267068
- Klkb1: (TS23, RNA in situ) PMID:21267068
- Kmt2b: (TS22, RNA in situ) PMID:14681479
- Kmt2d: (TS28, RNA in situ) PMID:31228576; (TS21, RNA in situ) PMID:31228576
- Kmt5c: (TS23, RNA in situ) PMID:21267068; (TS22, RNA in situ) PMID:14681479
- Kpna1: (TS23, RNA in situ) PMID:21267068
- Kpna2: (TS22, RNA in situ) PMID:14681479
- Kpna4: (TS22, RNA in situ) PMID:14681479
- Kremen1 (kringle containing transmembrane protein 1): (TS22, RNA in situ) PMID:14681479
- Krr1: (TS21, RNA in situ) PMID:16033648
- Krt10: (TS23, RNA in situ) PMID:21267068
- Krt13: (TS23, RNA in situ) PMID:21267068
- Krt14: (TS26, immunohistochemistry) PMID:21302255; (TS28, immunohistochemistry) PMID:21302255
- Krt15: (TS23, RNA in situ) PMID:21267068
- Krt16: (TS23, RNA in situ) PMID:21267068
- Krt18: (TS19, RNA in situ) PMID:15615879; (TS23, RNA in situ) PMID:21267068; 1 more
- Krt19: (TS23, RNA in situ) PMID:21267068
- Krt23: (TS23, RNA in situ) PMID:21267068
- Krt5: (TS23, RNA in situ) PMID:21267068; (TS28, immunohistochemistry) PMID:16288735
- Krt7: (TS23, RNA in situ) PMID:21267068
- Krt8: (TS23, RNA in situ) PMID:21267068
- Krtap11-1: (TS22, RNA in situ) PMID:12466854
- Kyat1: (TS22, RNA in situ) PMID:14681479; (TS23, RNA in situ) PMID:21267068
- L1cam: (TS23, RNA in situ) PMID:21267068; (TS22, RNA in situ) PMID:14681479
- L3mbtl1: (TS23, RNA in situ) PMID:21267068; (TS22, RNA in situ) PMID:14681479
- Lad1: (TS23, RNA in situ) PMID:21267068
- Lama5 (laminin, alpha 5): (TS23, RNA in situ) PMID:21267068
- Lamc1: (TS22, RNA in situ) PMID:14681479
- Lamp5: (TS23, RNA in situ) PMID:21267068
- Lancl1: (TS22, RNA in situ) PMID:14681479; (TS23, RNA in situ) PMID:21267068
- Lancl2: (TS23, RNA in situ) PMID:21267068
- Lap3: (TS22, RNA in situ) PMID:14681479
- Large2: (TS23, RNA in situ) PMID:21267068
- Larp1 (La ribonucleoprotein 1, translational regulator): (TS22, RNA in situ) PMID:10878606
- Larp7: (TS27, RNA in situ) PMID:16033648; (TS21, RNA in situ) PMID:16033648
- Lars1: (TS22, RNA in situ) PMID:14681479
- Lck (lck proto-oncogene, Src family tyrosine kinase): (TS25, immunohistochemistry)
- Lcor: (TS23, RNA in situ) PMID:21267068
- Ldb3: (TS22, RNA in situ) PMID:14681479
- Ldha: (TS22, RNA in situ) PMID:14681479
- Ldhb: (TS22, RNA in situ) PMID:14681479; (TS23, RNA in situ) PMID:21267068
- Ldhc: (TS22, RNA in situ) PMID:14681479
- Ldlrap1: (TS23, RNA in situ) PMID:21267068
- Lfng: (TS20, RNA in situ) PMID:21302255
- Lgi1: (TS22, RNA in situ) PMID:24427155; (TS23, RNA in situ) PMID:21267068
- Lgi2 (leucine-rich repeat LGI family, member 2): (TS23, RNA in situ) PMID:21267068
- Lgi4: (TS23, RNA in situ) PMID:21267068
- Lhx2: (TS19, RNA in situ) PMID:10051612; (TS17, immunohistochemistry) PMID:17880938; 14 more
- Lhx6: (TS22, RNA in situ) PMID:14681479
- Lig1 (ligase I, DNA, ATP-dependent): (TS22, RNA in situ) PMID:14681479
- Limd2: (TS23, RNA in situ) PMID:21267068
- Limk2: (TS23, RNA in situ) PMID:21267068
- Lingo2: (TS23, RNA in situ) PMID:21267068; (TS22, RNA in situ) PMID:24427155
- Lipg (lipase G, endothelial type): (TS22, RNA in situ) PMID:14681479; (TS23, RNA in situ) PMID:21267068
- Llgl1: (TS22, RNA in situ) PMID:14681479
- Llgl2: (TS23, RNA in situ) PMID:21267068
- Lmo1: (TS22, RNA in situ) PMID:23302769; (TS22, RNA in situ) PMID:14681479
- Lmo2: (TS22, RNA in situ) PMID:14681479
- Lmod3: (TS23, RNA in situ) PMID:21267068
- Lox: (TS22, RNA in situ) PMID:14681479
- Lpcat4: (TS22, RNA in situ) PMID:14681479
- Lpgat1: (TS22, RNA in situ) PMID:14681479
- Lpin1: (TS23, RNA in situ) PMID:21267068
- Lpl: (TS23, RNA in situ) PMID:21267068
- Lrguk: (TS23, RNA in situ) PMID:21267068
- Lrig1: (TS22, RNA in situ) PMID:14681479; (TS22, RNA in situ) PMID:26651291
- Lrig2: (TS22, RNA in situ) PMID:26651291; (TS24, immunohistochemistry) PMID:26651291
- Lrig3: (TS22, RNA in situ) PMID:26651291
- Lrp11: (TS23, RNA in situ) PMID:21267068
- Lrp2: (TS23, RNA in situ) PMID:21267068
- Lrp4 (low density lipoprotein receptor-related protein 4): (TS23, RNA in situ) PMID:21267068
- Lrp5: (TS22, RNA in situ) PMID:17953485; (TS22, RNA in situ) PMID:14681479
- Lrp6: (TS22, RNA in situ) PMID:14681479
- Lrpap1: (TS23, RNA in situ) PMID:21267068
- Lrrc46: (TS23, RNA in situ) PMID:21267068
- Lrrc8d: (TS23, RNA in situ) PMID:21267068
- Lrrn1: (TS22, RNA in situ) PMID:24427155; (TS23, RNA in situ) PMID:21267068
- Lrrn3: (TS23, RNA in situ) PMID:21267068
- Lrsam1: (TS23, RNA in situ) PMID:21267068
- Lsamp: (TS22, RNA in situ) PMID:14681479; (TS27, RNA in situ) PMID:34599206; 1 more
- Lsm3: (TS21, RNA in situ) PMID:16033648
- Lsm4: (TS27, RNA in situ) PMID:16033648; (TS21, RNA in situ) PMID:16033648
- Lsm6 (LSM6 homolog, U6 small nuclear RNA and mRNA degradation associated): (TS21, RNA in situ) PMID:16033648
- Lsm7: (TS27, RNA in situ) PMID:16033648; (TS21, RNA in situ) PMID:16033648
- Lsr: (TS23, RNA in situ) PMID:21267068
- Lss: (TS22, RNA in situ) PMID:12466854; (TS22, RNA in situ) PMID:14681479
- Lta4h: (TS22, RNA in situ) PMID:14681479
- Ly6e: (TS23, RNA in situ) PMID:21267068
- Ly6h: (TS23, RNA in situ) PMID:21267068
- Lyar: (TS23, RNA in situ) PMID:21267068
- Lzts3: (TS23, RNA in situ) PMID:21267068
- Mab21l1: (TS17, RNA in situ) PMID:10556287; (TS28, RNA in situ) PMID:15226823; 4 more
- Mab21l2: (TS17, RNA in situ) PMID:10556287; (TS20, RNA in situ) PMID:10556287; 1 more
- Macf1: (TS22, RNA in situ) PMID:10601340
- Maco1: (TS20, RNA in situ) PMID:15255972; (TS22, RNA in situ) PMID:15255972
- Macroh2a1: (TS22, RNA in situ) PMID:14681479
- Mad2l2: (TS23, RNA in situ) PMID:21267068
- Madd: (TS23, RNA in situ) PMID:21267068
- Mafg: (TS22, RNA in situ) PMID:14681479; (TS23, RNA in situ) PMID:21267068
- Mageh1: (TS23, RNA in situ) PMID:21267068; (TS22, RNA in situ) PMID:14681479
- Magi3: (TS23, RNA in situ) PMID:21267068
- Mak: (TS25, RNA in situ) PMID:8359591; (TS22, RNA in situ) PMID:8359591; 1 more
- Mak16: (TS27, RNA in situ) PMID:16033648; (TS21, RNA in situ) PMID:16033648
- Mal2: (TS23, RNA in situ) PMID:21267068
- Man1a2: (TS22, RNA in situ) PMID:14681479
- Man2a2: (TS28, RNA in situ) PMID:15226823
- Man2b1: (TS22, RNA in situ) PMID:14681479
- Manf: (TS25, immunohistochemistry) PMID:18718866
- Maoa: (TS22, RNA in situ) PMID:14681479
- Maob: (TS22, RNA in situ) PMID:12900932; (TS22, RNA in situ) PMID:14681479; 2 more
- Map1b: (TS23, RNA in situ) PMID:21267068
- Map2k1: (TS22, RNA in situ) PMID:14681479
- Map2k2: (TS22, RNA in situ) PMID:14681479
- Map2k3: (TS22, RNA in situ) PMID:14681479
- Map2k4: (TS22, RNA in situ) PMID:14681479
- Map2k6: (TS22, RNA in situ) PMID:14681479
- Map2k7: (TS24, RNA in situ) PMID:9405446; (TS22, RNA in situ) PMID:9405446; 1 more
- Map3k1: (TS23, RNA in situ) PMID:21267068
- Map3k12: (TS22, RNA in situ) PMID:14681479
- Map3k14: (TS22, RNA in situ) PMID:14681479
- Map3k2: (TS22, RNA in situ) PMID:14681479
- Map3k5: (TS23, RNA in situ) PMID:21267068; (TS22, RNA in situ) PMID:14681479; 1 more
- Map4k3: (TS22, RNA in situ) PMID:14681479
- Map6: (TS23, RNA in situ) PMID:21267068
- Map7: (TS26, RNA in situ) PMID:9745708; (TS24, RNA in situ) PMID:9745708
- Mapk1: (TS17, immunohistochemistry) PMID:26661618; (TS22, RNA in situ) PMID:14681479
- Mapk10 (mitogen-activated protein kinase 10): (TS23, RNA in situ) PMID:21267068
- Mapk11: (TS23, RNA in situ) PMID:21267068
- Mapk12: (TS23, RNA in situ) PMID:21267068
- Mapk13: (TS23, RNA in situ) PMID:21267068; (TS22, RNA in situ) PMID:32857879
- Mapk15: (TS23, RNA in situ) PMID:21267068
- Mapk3: (TS22, RNA in situ) PMID:14681479; (TS17, immunohistochemistry) PMID:26661618
- Mapk6: (TS22, RNA in situ) PMID:14681479
- Mapk8: (TS17, immunohistochemistry) PMID:26661618; (TS23, RNA in situ) PMID:21267068
- Mapk8ip1: (TS23, RNA in situ) PMID:21267068
- Mapk8ip2: (TS22, RNA in situ) PMID:14681479; (TS23, RNA in situ) PMID:21267068
- Mapk9: (TS17, immunohistochemistry) PMID:26661618
- Mapre2: (TS23, RNA in situ) PMID:21267068
- Mapt (microtubule-associated protein tau): (TS23, RNA in situ) PMID:21267068
- Marcks (myristoylated alanine rich protein kinase C substrate): (TS25, immunohistochemistry) PMID:12888215
- Marcksl1: (TS22, RNA in situ) PMID:14681479
- Marf1: (TS21, RNA in situ) PMID:16033648
- Mars1: (TS22, RNA in situ) PMID:14681479
- Marveld2: (TS23, RNA in situ) PMID:21267068
- Mat2b: (TS22, RNA in situ) PMID:14681479; (TS23, RNA in situ) PMID:21267068
- Mau2: (TS28, RNA in situ) PMID:15226823; (TS22, RNA in situ) PMID:14681479
- Mboat1: (TS23, RNA in situ) PMID:21267068; (TS22, RNA in situ) PMID:14681479
- Mbp: (TS19, immunohistochemistry) PMID:9736652; (TS23, RNA in situ) PMID:9736652; 1 more
- Mccc1: (TS22, RNA in situ) PMID:14681479
- Mcm3ap: (TS22, RNA in situ) PMID:12466854
- Mcm5 (minichromosome maintenance complex component 5): (TS22, RNA in situ) PMID:14681479
- Mcm7: (TS22, RNA in situ) PMID:14681479
- Mcm8: (TS23, RNA in situ) PMID:21267068
- Mcoln3: (TS23, RNA in situ) PMID:21267068
- Mdh1: (TS22, RNA in situ) PMID:14681479
- Mdh2: (TS22, RNA in situ) PMID:14681479; (TS22, RNA in situ) PMID:17626619
- Mdk: (TS22, RNA in situ) PMID:14681479; (TS21, RNA in situ) PMID:7867507; 3 more
- Mecom: (TS22, RNA in situ) PMID:14681479
- Mecp2: (TS22, RNA in situ) PMID:14681479
- Med14: (TS22, RNA in situ) PMID:14681479; (TS23, RNA in situ) PMID:21267068
- Mef2b (myocyte enhancer factor 2B): (TS23, RNA in situ) PMID:21267068
- Megf9: (TS27, immunohistochemistry) PMID:16981854
- Meis1: (TS24, RNA in situ) PMID:27243442; (TS23, RNA in situ) PMID:21267068; 4 more
- Meis2: (TS28, RNA in situ) PMID:27243442; (TS22, RNA in situ) PMID:14681479
- Melk: (TS22, RNA in situ) PMID:14681479; (TS23, RNA in situ) PMID:21267068
- Memo1: (TS22, RNA in situ) PMID:14681479; (TS22, RNA in situ) PMID:12466854
- Meox2: (TS23, immunohistochemistry) PMID:9118475
- Met: (TS19, RNA in situ) PMID:8408200; (TS20, immunohistochemistry) PMID:12193542; 2 more
- Mettl2: (TS22, RNA in situ) PMID:14681479
- Mettl6: (TS22, RNA in situ) PMID:14681479
- Mex3a: (TS27, RNA in situ) PMID:16033648; (TS23, RNA in situ) PMID:21267068; 2 more
- Mfng: (TS22, RNA in situ) PMID:14681479; (TS23, RNA in situ) PMID:21267068
- Mfsd2a: (TS23, RNA in situ) PMID:21267068
- Mgat4a: (TS22, RNA in situ) PMID:14681479
- Mgat4b: (TS22, RNA in situ) PMID:14681479; (TS23, RNA in situ) PMID:21267068
- Mgat5: (TS21, RNA in situ) PMID:24105809; (TS22, RNA in situ) PMID:14681479
- Mgat5b: (TS28, RNA in situ) PMID:24105809
- Mgst1: (TS22, RNA in situ) PMID:14681479; (TS23, RNA in situ) PMID:21267068
- Mgst3: (TS23, RNA in situ) PMID:21267068; (TS22, RNA in situ) PMID:14681479
- Mia3: (TS23, RNA in situ) PMID:21267068; (TS22, RNA in situ) PMID:14681479
- Mid2: (TS22, RNA in situ) PMID:14681479
- Mif: (TS22, RNA in situ) PMID:14681479
- Mindy2: (TS23, RNA in situ) PMID:21267068
- Minpp1: (TS22, RNA in situ) PMID:14681479
- Mir141: (TS23, RNA in situ) PMID:21267068
- Mir142: (TS23, RNA in situ) PMID:21267068
- Mir182: (TS28, RT-PCR) PMID:17597072; (TS28, RT-PCR) PMID:23341629; 1 more
- Mir183: (TS23, RNA in situ) PMID:21267068; (TS28, RT-PCR) PMID:23341629; 1 more
- Mir191: (TS23, RNA in situ) PMID:21267068
- Mir200a: (TS23, RNA in situ) PMID:21267068
- Mir200b: (TS21, RNA in situ) PMID:24627491; (TS23, RNA in situ) PMID:21267068
- Mir200c: (TS23, RNA in situ) PMID:21267068
- Mir204: (TS23, RNA in situ) PMID:21267068
- Mir26b: (TS23, RNA in situ) PMID:21267068
- Mir291a: (TS23, RNA in situ) PMID:21267068
- Mir291b: (TS23, RNA in situ) PMID:21267068
- Mir370: (TS23, RNA in situ) PMID:23399934
- Mir429: (TS20, RNA in situ) PMID:30578296; (TS23, RNA in situ) PMID:21267068
- Mir448: (TS23, RNA in situ) PMID:21267068
- Mir449a: (TS23, RNA in situ) PMID:21267068
- Mir449c: (TS23, RNA in situ) PMID:21267068
- Mir96: (TS28, RT-PCR) PMID:17597072; (TS28, RT-PCR) PMID:23341629
- Mirc35hg: (TS28, knock-in reporter) PMID:23341629
- Mis18a: (TS22, RNA in situ) PMID:14681479
- Mitf: (TS23, RNA in situ) PMID:21267068
- Mki67: (TS22, immunohistochemistry) PMID:18205207; (TS22, immunohistochemistry) PMID:10842061; 5 more
- Mkln1: (TS22, RNA in situ) PMID:17049906; (TS20, RNA in situ) PMID:17049906
- Mknk1: (TS22, RNA in situ) PMID:14681479
- Mkrn3 (makorin, ring finger protein, 3): (TS23, RNA in situ) PMID:21267068
- Mllt11: (TS23, RNA in situ) PMID:21267068
- Mlxipl: (TS20, RNA in situ) PMID:11230181; (TS23, RNA in situ) PMID:21267068; 2 more

Structure: olfactory epithelium
Identifier: EMAPA:17606
Parent terms: part of nasal pit epithelium; part of nasal cavity epithelium
